# symbiont-mediated suppression of host resistance gene-dependent defense response

Organism: Candida tropicalis MYA-3404
Source: Gene Ontology annotations
Aspect: biological process
Evidence codes: IEA electronic annotation

A process in which a symbiont inhibits or disrupts the normal execution of the resistance gene-dependent defense response of the host organism. The host is defined as the larger of the organisms involved in a symbiotic interaction.

Genes annotated directly: acts upstream of or within, IEA (4):
- NCE103 (carbonate dehydratase)
- PHO84 (phosphate transporter)
- RCA1 (Rca1p)
- SCH9 (serine/threonine protein kinase)

Identifier: GO:0033660
Synonyms: down regulation by symbiont of defense response in host by specific elicitors; down-regulation by symbiont of host gene-for-gene resistance; downregulation by symbiont of pathogen-race/host plant cultivar-specific resistance in symbiont; negative regulation by symbiont of host resistance gene-dependent defense response; suppression by symbiont of host resistance gene-dependent defense response
Parent terms: is a symbiont-mediated suppression of host defenses; is a symbiont-mediated perturbation of host resistance gene-dependent defense response
